Organism: Caenorhabditis elegans
Source: Alliance of Genome Resources disease annotations
Evidence codes: IEA electronic annotation

Associated genes (17):
- nhr-23 (Nuclear hormone receptor family member nhr-23): implicated via orthology, IEA based on RORA (Hsa)
- cyn-3 (Peptidyl-prolyl cis-trans isomerase 3): marker via orthology, IEA based on PPIA (Hsa)
- ztf-16 (Zinc finger protein ztf-16): implicated via orthology, IEA based on IKZF3 (Hsa)
- trpa-1 (Ion transport domain-containing protein;Transient receptor potential cation channel subfamily A member 1 homolog): implicated via orthology, IEA based on TRPA1 (Hsa)
- cyn-7 (Peptidyl-prolyl cis-trans isomerase 7): marker via orthology, IEA based on PPIA (Hsa)
- sti-1 (Stress-induced-phosphoprotein 1): implicated via orthology, IEA based on STIP1 (Hsa)
- F25D1.3 (Interleukin-17): implicated via orthology, IEA based on IL17F (Hsa)
- smp-1 (Sema domain-containing protein;Semaphorin-1A): implicated via orthology, IEA based on SEMA3D (Hsa)
- T22F3.12 (Peptidyl-prolyl cis-trans isomerase): marker via orthology, IEA based on PPIA (Hsa)
- cyn-1 (Peptidyl-prolyl cis-trans isomerase 1): marker via orthology, IEA based on PPIA (Hsa)
- hmp-1 (Alpha-catenin-like protein hmp-1;Vinculin): implicated via orthology, IEA based on CTNNA3 (Hsa)
- cyp-44A1 (putative cytochrome P450 CYP44): implicated via orthology, IEA based on CYP27B1 (Hsa)
- cyn-2 (Peptidyl-prolyl cis-trans isomerase 2): marker via orthology, IEA based on PPIA (Hsa)
- tbx-33 (Putative T-box protein 33): implicated via orthology, IEA based on TBX21 (Hsa)
- rme-4 (UDENN domain-containing protein): implicated via orthology, IEA based on DENND1B (Hsa)
- nhr-48 (Nuclear hormone receptor family member nhr-48;Nuclear receptor domain-containing protein): marker via orthology, IEA based on VDR (Hsa)
- daf-12 (Nuclear hormone receptor HR3;Nuclear hormone receptor family member daf-12): marker via orthology, IEA based on VDR (Hsa)

Disease: childhood-onset asthma
A chronic asthma that is characterized by first presentation in early childhood.
Identifier: DOID:0080815
Synonyms: childhood asthma
Parent terms: is a chronic asthma
